sensitive to arsenite
Schizosaccharomyces pombe, PomBase single-locus phenotype annotations

A phenotype observed in the vegetative growth phase of the life cycle in which cells show increased sensitivity to arsenite ions. Cells stop growing (and may die) at a concentration of arsenite that allows wild type cells to grow.

Identifier: FYPO:0005488
Synonyms: hypersensitive to arsenite; sensitive to arsenite during vegetative growth; sensitive to arsenite ions
Parent terms: is a sensitive to arsenic

Genes whose perturbation gives this phenotype (6):
- mcs4 (response regulator Mcs4): mcs4-D412N (amino_acid_mutation, Not assayed or wild type, cell growth assay) PMID:16087744
- pap1 (DNA-binding transcription factor, oxidative stress-responsive Pap1/Caf3): pap1delta (deletion, cell growth assay) PMID:16087744
- sty1 (mitogen-activated protein kinase Sty1): sty1delta (deletion, cell growth assay) PMID:16087744
- vgl1 (vigilin): vgl1delta (deletion, cell growth assay) PMID:20547592
- wis1 (mitogen-activated protein kinase kinase Wis1): wis1delta (deletion, cell growth assay) PMID:16087744
- zip1 (DNA-binding transcription factor Zip1): zip1-sup9 (partial_amino_acid_deletion, Not assayed or wild type, cell growth assay) PMID:16087744
